# immune response-regulating signaling pathway

Organism: Rattus norvegicus
Source: Gene Ontology annotations
Aspect: biological process
Further genes annotated only to more specific terms: 329
Evidence codes: IEA electronic annotation; ISO sequence orthology; ISS sequence or structural similarity

The cascade of processes by which a signal interacts with a receptor, causing a change in the level or activity of a second messenger or other downstream target, and ultimately leading to the activation, perpetuation, or inhibition of an immune response.

Genes annotated directly (2):
- Ctsh (cathepsin H): involved in, ISS; IEA; ISO
- Lat2 (linker for activation of T cells family, member 2): involved in, IEA

Identifier: GO:0002764
Synonyms: immune response-regulating signalling pathway
Parent terms: is a signal transduction; is a regulation of immune response
Child terms with annotated genes: immune response-activating signaling pathway (296); immune response-inhibiting signal transduction (19); immune response-regulating cell surface receptor signaling pathway (251)
